Organism: Mus musculus
Source: miEAA, miRTarBase mature

microRNAs (2):
mmu-miR-17-5p mmu-miR-34b-5p

microRNA set: Mapre3
